Disease: SHORT STATURE-MICROGNATHIA SYNDROME
Species: Homo sapiens
Database: Rat Genome Database disease ontology annotations
Description: This disease has core features of intrauterine growth restriction (IUGR): postnatal short stature that is often rhizomelic and micrognathia.
Identifier: DOID:9005682
Synonyms: ARCN1-RELATED CONDITION; Rhizomelic Short Stature with Microcephaly, Micrognathia, and Developmental Delay; SHORT STATURE, RHIZOMELIC, WITH MICROCEPHALY, MICROGNATHIA, AND DEVELOPMENTAL DELAY; SRMMD; SSMG
Parent terms: is a Dwarfism; is a Developmental Disabilities; is a Craniofacial Abnormalities
Evidence codes: IAGP association of genotype and phenotype

Genes annotated directly (1):
- ARCN1 (archain 1 coat protein complex I subunit delta): IAGP from ClinVar; IAGP from OMIM; IAGP from ClinVar PMID:25741868; 3 more
